Organism: Mus musculus
Source: Alliance of Genome Resources disease annotations
Evidence codes: IEA electronic annotation

Associated genes (1):
- Dtna (dystrobrevin alpha): implicated via orthology, IEA based on DTNA (Hsa)

Disease: myopathy with myalgia, increased serum creatine kinase, and with or without episodic rhabdomyolysis 2
A muscular disease characterized by myalgia, muscle cramps, exercise intolerance, and increased serum creatine kinase with onset between the first and fourth decades of life that has material basis in heterozygous mutation in the DTNA gene on chromosome 18q12.
Identifier: DOID:0061184
Synonyms: MMCKR2
Parent terms: is a autosomal dominant disease; is a Myopathy with myalgia, increased serum creatine kinase, and with or without episodic rhabdomyolysis
